# nucleotide-excision repair, preincision complex assembly

Organism: Mus musculus
Source: Gene Ontology annotations
Aspect: biological process
Evidence codes: IBA biological aspect of ancestor; IMP mutant phenotype

The aggregation, arrangement and bonding together of proteins on DNA to form the multiprotein complex involved in damage recognition, DNA helix unwinding, and endonucleolytic cleavage at the site of DNA damage. This assembly occurs before the phosphodiester backbone of the damaged strand is cleaved 3' and 5' of the site of DNA damage.

Genes annotated directly (1):
- Gtf2h5 (general transcription factor IIH, polypeptide 5): acts upstream of or within, IMP PMID:23637614 | involved in, IBA

Identifier: GO:0006294
Synonyms: nucleotide-excision repair, preincision complex formation
Parent terms: is a protein-DNA complex assembly; part of nucleotide-excision repair
